PROP1 (Homo sapiens): relations recorded in curated interaction databases

PROP1 interacts with ABHD11 (IntAct/BioGRID) [PMID 32296183]; ACTMAP (IntAct/BioGRID) [PMID 32296183]; AMPH (IntAct) [PMID 23732115]; ARSA (IntAct/BioGRID) [PMID 32296183]; ATN1 (IntAct) [PMID 23732115]; BATF2 (IntAct/BioGRID) [PMID 32296183]; C1orf94 (IntAct/BioGRID) [PMID 32296183]; C6orf15 (IntAct/BioGRID) [PMID 32296183]; CFAP68 (IntAct/BioGRID) [PMID 32296183]; CIMIP2A (IntAct/BioGRID) [PMID 32296183]; CNTN1 (IntAct) [PMID 23732115]; COX6B2 (IntAct/BioGRID) [PMID 32296183]; CRYBA1 (IntAct/BioGRID) [PMID 32296183]; CTNNB1 (BioGRID) [PMID 16678101]; CYSRT1 (IntAct/BioGRID) [PMID 32296183]; DAZAP2 (IntAct/BioGRID) [PMID 32296183]; EFEMP1 (IntAct) [PMID 23732115]; EFEMP2 (IntAct/BioGRID) [PMID 32296183]; FAM168A (IntAct/BioGRID) [PMID 32296183]; FAM20C (IntAct) [PMID 23732115]; HDHD3 (IntAct/BioGRID) [PMID 32296183]; HESX1 (HPRD) [PMID 11283314]; HNRNPF (IntAct/BioGRID) [PMID 32296183]; HOXA1 (IntAct/BioGRID) [PMID 32296183]; HSPA8 (IntAct) [PMID 23732115].
PROP1 interacts with INTS11 (IntAct/BioGRID) [PMID 32296183]; KCTD1 (IntAct) [PMID 23732115]; KHDC1 (BioGRID) [PMID 32296183]; KRTAP13-1 (BioGRID) [PMID 32296183]; KRTAP19-1 (IntAct/BioGRID) [PMID 32296183]; KRTAP19-6 (IntAct/BioGRID) [PMID 32296183]; KRTAP19-7 (IntAct/BioGRID) [PMID 32296183]; KRTAP6-3 (BioGRID) [PMID 32296183]; KRTAP8-1 (IntAct/BioGRID) [PMID 32296183]; MAGED1 (IntAct/BioGRID) [PMID 32296183]; METTL15 (IntAct/BioGRID) [PMID 32296183]; METTL27 (IntAct/BioGRID) [PMID 32296183]; NCDN (IntAct) [PMID 23732115]; NR1D2 (IntAct/BioGRID) [PMID 32296183]; OLIG3 (IntAct/BioGRID) [PMID 32296183]; OXER1 (IntAct/BioGRID) [PMID 32296183]; P4HA3 (IntAct/BioGRID) [PMID 32296183]; PITX2 (HPRD) [PMID 9685346]; PLEKHB2 (IntAct/BioGRID) [PMID 32296183]; POU6F2 (IntAct/BioGRID) [PMID 32296183]; PSMB11 (IntAct/BioGRID) [PMID 32296183]; PSMB4 (IntAct/BioGRID) [PMID 32296183]; RNF144B (BioGRID) [PMID 32296183]; RNF4 (IntAct/BioGRID) [PMID 32296183]; SMUG1 (IntAct/BioGRID) [PMID 32296183].
PROP1 interacts with SPMIP6 (IntAct/BioGRID) [PMID 32296183]; SUMO1 (IntAct/BioGRID) [PMID 32296183]; TBX22 (IntAct/BioGRID) [PMID 32296183]; TEKT4 (IntAct/BioGRID) [PMID 32296183]; TEKT5 (IntAct/BioGRID) [PMID 32296183]; TENT5B (IntAct/BioGRID) [PMID 32296183]; TINAGL1 (IntAct/BioGRID) [PMID 32296183]; TLE1 (BioGRID) [PMID 20181723]; TLE5 (IntAct/BioGRID) [PMID 23732115, 32296183]; TMEM42 (IntAct/BioGRID) [PMID 32296183]; TRIM42 (IntAct/BioGRID) [PMID 32296183]; UBE2I (BioGRID) [PMID 32296183]; UBE3A (IntAct) [PMID 29426014]; UFSP1 (IntAct/BioGRID) [PMID 32296183]; ZNF503 (IntAct/BioGRID) [PMID 32296183].